Organism: Rattus norvegicus
Source: miEAA, GO Annotations indirect mature

microRNAs (2):
rno-miR-181a-5p rno-miR-208b-3p

microRNA set: angiogenesis involved in wound healing (GO:0060055)
